# RHODIUM

Organism: Homo sapiens
Source: DSigDB
Evidence: text mining of abstracts

Genes named with it (4):
- CXCR1 (C-X-C motif chemokine receptor 1): PMID 21384883, 21850715, 21912799, 20841918, 23631599, 24766317
- CYLD (CYLD lysine 63 deubiquitinase): PMID 20102191, 24590206, 21800441, 22405564, 22105187, 22786622
- HMGN4 (high mobility group nucleosomal binding domain 4): PMID 23108177, 21524076, 23108283, 21744453, 23440059, 20981666
- SNRPB (small nuclear ribonucleoprotein polypeptides B and B1): PMID 20200717, 21085729, 22668243, 24006175, 24552627, 20981666
